Organism: Caenorhabditis elegans
Source: Gene Ontology annotations
Aspect: molecular function
Evidence codes: IBA biological aspect of ancestor

Genes annotated directly (2):
- gda-1: enables, IBA
- gda-2: enables, IBA

GO term: guanosine deaminase activity
Catalysis of the reaction: guanosine + H2O + H+ = xanthosine + NH4+.
Identifier: GO:0047974
Parent terms: is a hydrolase activity, acting on carbon-nitrogen (but not peptide) bonds, in cyclic amidines; is a deaminase activity
